# calcium import into the mitochondrion

Organism: Homo sapiens
Source: miEAA, miRPathDB GO Biological process mature

microRNAs (1):
hsa-miR-16-5p
